neonatal nephrocutaneous inflammatory syndrome
Rattus norvegicus, Rat Genome Database disease ontology annotations

An autoinflammatory disease characterized by intrauterine growth retardation and premature birth, fragile infection-prone skin, and nephromegaly with tubular dysfunction that has material basis in mutation in homozygous or compound heterozygous mutation in the EGFR gene on chromosome 7p11.

Identifier: DOID:0061191
Synonyms: neonatal inflammatory skin and bowel disease 2; NISBD2; NNCIS
Parent terms: is a autosomal recessive disease; is a autoinflammatory disease; is a myocarditis; is a Neonatal Inflammatory Skin and Bowel Disease
Evidence codes: ISO sequence orthology

Genes annotated directly (1):
- Egfr (epidermal growth factor receptor): ISO from ClinVar PMID:20823418 | susceptibility, ISO from OMIM
